Breast_van'tVeer02_231genes_PoorPrognosisSignature
Homo sapiens, GeneSigDB

231 probesets. Poor Prognosis Signature. A gene expression signature predictive of a short interval to distant metastases ('poor prognosis' signature) in patients without tumour cells in local lymph nodes at diagnosis (lymph node negative (The 70 gene Mam

Tissue: Breast
Study organism: Human
Platform: Agilent Array (custom)
Source paper: PMID 11823860, SuppTable21

Genes (191):
TBX3, CENPN, FGF18, GGH, HACD2, SPEF1, IQCN, AP2B1, CENPF, BTG2, MAPRE2, GPR180, PCSK6, PALM2AKAP2, NDRG1, ATAD2, CCSAP, STX1A, RAI2, KIF21A, NEO1, FBXO5, CSKMT, MYLIP, RASL11B,
ERGIC1, FLT1, RRM2, GBE1, CKS2, DCK, AGFG1, C11orf96, MAD2L1, KIAA1217, STMN1, CTPS1, PLAAT1, B3GALNT2, CDCA7, STK3, CCN4, NMU, AC010531.1, INTS7, CTSV, CCNB2, CD163L1, MTDH, PTDSS1,
DEGS1, LPCAT1, LRP12, OXCT1, SCUBE2, PRAME, PSMD2, DENND11, NIPA1, GSDMD, PSMD7, TMEM45A, BIRC5, TMEM25, TMEM74B, TSPYL5, PGK1, PLEKHA1, MCM6, PIMREG, STK32B, ALDH6A1, PAQR3, GCN1, MGAT4A,
PIR, MS4A7, LETMD1, CA9, IGFBP5, RILPL2, DEPDC1, RAB6B, GMPS, ALDH4A1, NDC80, MMP9, SMIM5, BNIP3, KIF3B, RFC4, ASNS, SDSL, RAD21, PFKP, ORC6, SKA3, KIF14, CDC25B, ASPM,
PDIA4, FBP1, GNAZ, RHBDF2, PITRM1, MELK, EVL, NUSAP1, DHX58, MSANTD3, RRAGD, SPC25, COL4A2, LIN9, ECT2, GPSM2, NMB, CIRBP, MCCC1, MYRIP, ADM, CDC42BPA, LAMP5, FGD6, HMGB3,
ECI2, KRT18, ELMOD3, AURKA, ZNF627, FBXO16, IP6K2, EZH2, RBP3, CHPT1, GSTM3, ZG16B, QSER1, ADGRG6, QDPR, BBC3, RPS4X, ELAPOR1, SLC2A3, TBC1D9, TFRC, CCNE2, SMC4, C1orf198, MTMR2,
EXT1, CCDC74B, TK1, CP, HJURP, CDK16, FUT8, CENPA, CMC2, CENPU, VEGFA, PEX12, MRPL13, DLGAP5, DTL, MLLT10, EBF4, TRIP13, RUNDC1, RAB27B, IVNS1ABP, DIAPH3, SACS, UCHL5, SYNCRIP,
LYPD6, SEC14L2, INPP5J, ACADS, ARMC1, SERF1A, BUB1, SLC7A1, QSOX2, INAVA, COXFA4L2, MATN3, ZNF385B, TGFB3, ESM1, PRC1
